FGF10 (Homo sapiens): relations recorded in MSigDB transcription factor motif sets

FGF10 has its expression controlled by CDC5L; CUX1; FOXF2; FOXO1; HIF1A; HMGA1; HNF1A; HNF4A; JUN; LEF1; MEF2A; MYOG; NFE2L1; NR3C1; PAX2; PAX3; POU3F2; RUNX2; SOX9; STAT4; STAT5A; TAL1; TCF3; TCF4; VDR.
FGF10 has its expression controlled by ZBTB18; ZIC1; ZIC3.